regionalization
Arabidopsis thaliana, Gene Ontology annotations

The pattern specification process that results in the subdivision of an axis or axes in space to define an area or volume in which specific patterns of cell differentiation will take place or in which cells interpret a specific environment.

Identifier: GO:0003002
Parent terms: is a pattern specification process
Child terms with annotated genes: dorsal/ventral pattern formation (1); proximal/distal pattern formation (9); adaxial/abaxial pattern specification (41); radial pattern formation (26); xylem and phloem pattern formation (69); stomatal complex patterning (15); cuticle pattern formation (2); trichome patterning (5); specification of plant organ number (4); petal epidermis patterning (1); specification of plant organ identity (15); specification of plant organ position (2); centrolateral pattern formation (1); ground tissue pattern formation (1)
Aspect: biological process
Evidence codes: IEA electronic annotation; IMP mutant phenotype

Genes annotated directly (2):
- OBP2 (Dof-type zinc finger DNA-binding family protein): acts upstream of or within, IMP PMID:23057675
- SMB (NAC (No Apical Meristem) domain transcriptional regulator superfamily protein): acts upstream of or within, IMP PMID:23057675

Genes annotated directly: involved in, IEA (4):
YAB5 CRC MYB16 MYB106

Further genes annotated to more specific terms (165):
KNAT2, AMP1, CVP2, SUB, POP2, TAR2, VEP1, AP3, STOMAGEN, ZPR3, AT5G20100, AT4G37180, KNATM, VIK, PHOT1, AE7, AT1G15400, HK1, OPS, FKD1, AS2, BOP1, MP, AT5G22720, ATHB-15,
AT3G26610, AT2G19730, TAA1, KAN2, BRL2, BOP2, HDA3, DOT2, LUH, ETC2, TSO1, AT3G15380, NOV, TCX2, CYP71, ATMYC1, TCL2, RPK1, HEN2, SIEL, AT3G04850, AT2G18490, MYB0, DOT1, ABCG11,
AT5G47440, ABCG13, ABCG9, IRX14, ABCG14, AT2G46640, PCN, COV1, INO, AT2G22370, AT5G24740, NUC-L1, CTF7, AIL5, LAX2, PRS, LCV1, AT3G14170, TAR1, SUP, IAMT1, AT5G19730, MPK10, AT5G51590, ABCB19,
HYL1, REV, AT1G16510, AT4G37810, SCR, TRN1, PI, HB-8, SEP3, PLS, SRD2, YAB3, AT3G22810, AIL6, XIP1, HEN1, AFO, RPL5B, ALDH5F1, NUB, EMB3011, LSH3, MKK2, IAA20, AP2,
MPB2C, TPL, AT4G02030, TRN2, DOT4, EMB3113, KAN, LUG, LCR, AGO1, ATL5, ZPR2, SHR, SMT2, AT3G59350, MAP70-1, TMM, EPF1, KNAT1, ATX1, AS1, DCL4, AT2G32280, AIL7, CAND1,
AT1G80180, DOF2.4, HCA2, MAP70-5, ZPR1, TMO6, DL1, SOL1, BOB1, CVL1, AT1G77600, TTL3, JAG, DOT5, LCV2, DOF6, DOT3, AT5G43870, CSN5A, SFC, STV1, PHB, PHV, RPL, PIN1,
RPK2, AT5G02460, AT4G25320, HD2B, ASL1, AN3, NRPB3, ZWI, IAA12, HST, AT1G08750, ER, ZPR4, PARVUS, HEN4
